Gene list: LONP2
Species: Homo sapiens
Database: Harmonizome dataset Pathway Commons Protein-Protein Interactions
Description: lon peptidase 2, peroxisomal.  (NCBI Entrez Gene Database, 83752)
Link: http://www.ncbi.nlm.nih.gov/gene/83752
Set type: interacting protein
Association: protein-protein associations from low-throughput or high-throughput protein-protein interaction data
Measurement: association by data aggregation

Genes (60):
ACAD11, ACOT8, ACOX1, AGPS, AMOT, AMOTL1, ATG13, BAG3, CAT, CRAT, DECR2, DHRS4, DLG1, DYNLL1, DYNLL2, ECH1, ECI2, EHHADH, ELAVL1, FOXK1, FOXK2, GNPAT, GSTK1, HACL1, HSBP1,
HSD17B4, HSDL2, LIN7A, LIN7C, MAP4, MPDZ, MPP7, NEDD4L, NF2, NFS1, NIN, PALS1, PECR, PEX10, PEX12, PEX13, PEX14, PEX2, PEX5, PEX7, PLK1, PTGR3, RB1CC1, SCLT1, SCP2,
SH3GL1, SMCR8, TRIM33, TYSND1, UBC, UIMC1, ULK1, WASHC3, WWOX, YAP1
